Organism: Homo sapiens
Source: GenCC gene-disease validity submissions

Genes (1):
- CELSR1 (cadherin EGF LAG seven-pass G-type receptor 1): supportive (autosomal recessive, Orphanet) PMID:39715557

Disease: yellow nail syndrome
Identifier: MONDO:0007921
